Organism: Homo sapiens
Source: ChEA3 tissue library, pancreas
Content: genes co-expressed with the factor in samples of this tissue

Co-expressed genes (300):
CCDC30, ZNF675, TMEM192, ZNF549, CTCFL, C12orf76, ZNF470, CA5A, HLA-DQA1, SAG, ZBTB8B, CCDC122, CFAP69, KIF6, KLHL33, FAM221A, RP11-307A17.2, HELB, EFCAB12, ZNF562, PUS7L, CDKL5, SMAD2, TEX9, CLN5,
STK33, ARHGAP28, RP11-124L9.2, MGAT4C, MCF2L2, RPS6KA5, KIAA2012, WDPCP, SLC2A5, CSPG4P12, ZNF445, AP4S1, CYP4F8, ZNF506, PPP5D1P, KCNV1, ZNF765, XKR4, KLRD1, MTO1, INO80C, CRYBB2P1, TOGARAM2, PCDHA4, ZNF667,
PLEKHD1, MYO15A, ASB3, SYNPO2L, MTRFR, SLC27A5, FTO, RNFT2, ALG11, HTRA4, CFAP92, GRM6, C4orf36, CCDC27, RP5-1000K24.2, KIR3DX1, KYNU, TPH2, CATSPERG, ABCA9, SLC24A4, OLA1P3, ZNF788P, SLC1A6, ZSCAN5A,
ZC3H11D, PDE6A, HNRNPA1P54, RDH16, GPALPP1, TIGD1, KCNB1, LECT2, ZNF519, SMG1P7, FGF13, CACNB4, PARP15, HYKK, ZNF19, ACSM2A, DDHD1, SLC22A25, ZNF557, GLIPR1L2, RYR3, SPEF2, ZKSCAN3, CCDC125, AGBL1,
B4GALNT2, CYB5R5, TOR1AIP2, SHISA9, LINC02898, LILRB4, ZNF493, PXMP4, CYSLTR1, FGGY, RP11-74M13.4, CCL16, ABCA6, NTRK3, ZNF611, ZNF670-ZNF695, GYG2P1, RPL23AP82, POU2AF1, FAM47E, ACBD7, RP11-10O17.1, OPHN1, CYB5R4, NEGR1,
APOL4, AKR1B15, SRARP, ERVW-1, GSTO2, KCNG4, SIGLEC8, RGR, PINLYP, LINC00680, ANKLE1, RP11-646I6.3, AL023806.1, ACOT11, GOLGA8R, GOLGA6L22, ZNF766, RP11-169L17.3, GALR1, ACSM2B, GOLGA2P11, CLN8, CNGB1, DRAXIN, HTN1,
POLR1HASP, SPATA31A7, NOS2P3, POTEC, RP5-1063M23.3, DNAAF4, IGFL4, MED9, CPN2, OR7E94P, CFAP74, ASPA, ANKRD20A19P, CHP2, PPIP5K2, CTD-2554C21.2, RP11-455G16.1, LILRB5, DNM1P51, CORIN, ZNF200, ZNF844, CDH8, SLC14A2, PRDM7,
KCNE1, AC008132.13, ZNF891, ST8SIA5, ZNF793, GOSR1, KLF8, CHST12, SHC4, NXNL2, TCTN1, KIN, LPO, C4BPB, OPRM1, TAF1L, TMC2, REXO1L1P, DYNAP, CECR7, TTC7B, DELEC1, DRC8, GADL1, FAM186A,
TTC34, PCSK5, OR11A1, USP17L7, CICP11, C2CD3, ZNF556, PLA2G4D, WTIP, ZNF527, CRX, PATE4, CCDC180, SFTPB, TMEM212, NEDD4, L2HGDH, HLA-L, ADH4, DCDC1, RP11-9J18.1, ACSBG1, EFHC1, EPS15P1, SULT1C5P,
ZNF26, TRIM73, RP1-274L7.4, IGHVII-30-43, FYB2, GRIN2B, ABCC9, ARL17A, UTS2B, ZNF585A, STARD9, AC008072.1, FPGT-TNNI3K, ZNF791, TCEANC2, ATXN3, KATNAL2, KRT42P, NIBAN3, TRMT9B, FRK, RILPL2, CAPS2, C12orf60, TSPAN10,
SLCO1A2, ALOX12P2, NANOG, ADGRD2, MOBP, CASP10, MYLK3, LRRC74B, HAMP, SCIN, PTCHD1, CCDC127, SIGLEC10, GSTM2, PRSS40A, CYP4A11, DNAH11, FER1L5, GARRE1, SLC7A15P, RP11-402K9.1, ABCA13, ZNF383, CNKSR3, TPM3P9,
GOLGA2P5, RP11-153M7.3, RP11-452D2.2, ADAM32, SRD5A1, PEAK1, GNRHR2, KCTD19, MPP4, GRAMD4P3, USP17L2, TPD52L1, ZNF347, SUCLG2P4, ROCK1P1, RBFOX3, RP11-12A20.6, RP11-726G1.1, TTC16, REDIC1, TBC1D29P, AC004813.1, LRRTM4, SEPTIN7P2, FSIP2

Transcription factor: ZNF426 (zinc finger protein 426)
